Organism: Homo sapiens
Source: Harmonizome dataset Pathway Commons Protein-Protein Interactions
Set type: interacting protein
Association: protein-protein associations from low-throughput or high-throughput protein-protein interaction data
Measurement: association by data aggregation

Genes (124):
- UPF1 (UPF1 RNA helicase and ATPase)
- HNRNPH1 (heterogeneous nuclear ribonucleoprotein H1)
- CROCC (ciliary rootlet coiled-coil, rootletin)
- HERC1 (HECT and RLD domain containing E3 ubiquitin protein ligase family member 1)
- TENT4A (terminal nucleotidyltransferase 4A)
- HSD17B4 (hydroxysteroid 17-beta dehydrogenase 4)
- CLASP2 (cytoplasmic linker associated protein 2)
- AIMP2 (aminoacyl tRNA synthetase complex interacting multifunctional protein 2)
- NARF (nuclear prelamin A recognition factor)
- PPIH (peptidylprolyl isomerase H)
- IQGAP3 (IQ motif containing GTPase activating protein 3)
- TAF15 (TATA-box binding protein associated factor 15)
- RNPC3 (RNA binding region (RNP1, RRM) containing 3)
- TCF20 (transcription factor 20)
- HSP90AA1 (heat shock protein 90 alpha family class A member 1)
- MAP2 (microtubule associated protein 2)
- TRIM33 (tripartite motif containing 33)
- CSNK1E (casein kinase 1 epsilon)
- PCM1 (pericentriolar material 1)
- SUMO1 (small ubiquitin like modifier 1)
- LARS1 (leucyl-tRNA synthetase 1)
- XPC (XPC complex subunit, DNA damage recognition and repair factor)
- LRRFIP2 (LRR binding FLII interacting protein 2)
- YWHAG (tyrosine 3-monooxygenase/tryptophan 5-monooxygenase activation protein gamma)
- GIPC1 (GIPC PDZ domain containing family member 1)
- ERI2 (ERI1 exoribonuclease family member 2)
- BACH1 (BTB domain and CNC homolog 1)
- APC (APC regulator of Wnt signaling pathway)
- SACK1H (scaffolding CK1 anchoring protein H)
- HIRA (histone cell cycle regulator)
- RBM14 (RNA binding motif protein 14)
- PDCD7 (programmed cell death 7)
- HMMR (hyaluronan mediated motility receptor)
- UBC (ubiquitin C)
- CDC14A (cell division cycle 14A)
- TMEM33 (transmembrane protein 33)
- ENKD1 (enkurin domain containing 1)
- PRPF3 (pre-mRNA processing factor 3)
- CAMSAP3 (calmodulin regulated spectrin associated protein family member 3)
- BANF1 (barrier to autointegration nuclear assembly factor 1)
- HNRNPUL1 (heterogeneous nuclear ribonucleoprotein U like 1)
- SUPT16H (SPT16 homolog, facilitates chromatin remodeling subunit)
- CDC42EP1 (CDC42 effector protein 1)
- LAGE3 (L antigen family member 3)
- EIF4G2 (eukaryotic translation initiation factor 4 gamma 2)
- STIP1 (stress induced phosphoprotein 1)
- FYTTD1 (forty-two-three domain containing 1)
- CCDC77 (coiled-coil domain containing 77)
- AXIN1 (axin 1)
- DYNLL2 (dynein light chain LC8-type 2)
- MYBBP1A (MYB binding protein 1a)
- TRIM21 (tripartite motif containing 21)
- RALY (RALY heterogeneous nuclear ribonucleoprotein)
- NOL8 (nucleolar protein 8)
- VPS33B (VPS33B late endosome and lysosome associated)
- ARHGEF2 (Rho/Rac guanine nucleotide exchange factor 2)
- MSH6 (mutS homolog 6)
- OTUD4 (OTU deubiquitinase 4)
- ELAVL1 (ELAV like RNA binding protein 1)
- CSNK1D (casein kinase 1 delta)
- MAGOH (mago homolog, exon junction complex subunit)
- PUF60 (poly(U) binding splicing factor 60)
- SF3B2 (splicing factor 3b subunit 2)
- FAM110B (family with sequence similarity 110 member B)
- SACK1D (scaffolding CK1 anchoring protein D)
- HSPB1 (heat shock protein family B (small) member 1)
- FRG1 (FSHD region gene 1)
- BBS9 (Bardet-Biedl syndrome 9)
- HSPA1B (heat shock protein family A (Hsp70) member 1B)
- TARDBP (TAR DNA binding protein)
- ADGRV1 (adhesion G protein-coupled receptor V1)
- TMTC2 (transmembrane O-mannosyltransferase targeting cadherins 2)
- KLHL40 (kelch like family member 40)
- EEF1D (eukaryotic translation elongation factor 1 delta)
- SCN3A (sodium voltage-gated channel alpha subunit 3)
- CCNT1 (cyclin T1)
- PLEC (plectin)
- SETX (senataxin)
- VIPAS39 (VPS33B interacting protein, apical-basolateral polarity regulator, spe-39 homolog)
- PIMREG (PICALM interacting mitotic regulator)
- OGT (O-linked N-acetylglucosamine (GlcNAc) transferase)
- PTBP2 (polypyrimidine tract binding protein 2)
- HLTF (helicase like transcription factor)
- CSNK1A1 (casein kinase 1 alpha 1)
- CELF1 (CUGBP Elav-like family member 1)
- FOS (Fos proto-oncogene, AP-1 transcription factor subunit)
- MYH2 (myosin heavy chain 2)
- ARHGEF17 (Rho guanine nucleotide exchange factor 17)
- TEX15 (testis expressed 15, meiosis and synapsis associated)
- SUGP2 (SURP and G-patch domain containing 2)
- CTNNA1 (catenin alpha 1)
- SF3A1 (splicing factor 3a subunit 1)
- CELF2 (CUGBP Elav-like family member 2)
- PCMTD2 (protein-L-isoaspartate (D-aspartate) O-methyltransferase domain containing 2)
- GSK3B (glycogen synthase kinase 3 beta)
- ZMAT5 (zinc finger matrin-type 5)
- FLII (FLII actin remodeling protein)
- RRP36 (ribosomal RNA processing 36)
- SRRM1 (serine and arginine repetitive matrix 1)
- CHEK1 (checkpoint kinase 1)
- HNRNPF (heterogeneous nuclear ribonucleoprotein F)
- XRCC5 (X-ray repair cross complementing 5)
- YWHAH (tyrosine 3-monooxygenase/tryptophan 5-monooxygenase activation protein eta)
- RBM4 (RNA binding motif protein 4)
- PTBP1 (polypyrimidine tract binding protein 1)
- SNRNP48 (small nuclear ribonucleoprotein U11/U12 subunit 48)
- CTNNB1 (catenin beta 1)
- UNC45A (unc-45 myosin chaperone A)
- IQCB1 (IQ motif containing B1)
- XRCC6 (X-ray repair cross complementing 6)
- XIRP1 (xin actin binding repeat containing 1)
- CDK17 (cyclin dependent kinase 17)
- PHF5A (PHD finger protein 5A)
- PUM1 (pumilio RNA binding family member 1)
- RBMS1 (RNA binding motif single stranded interacting protein 1)
- GRIA4 (glutamate ionotropic receptor AMPA type subunit 4)
- SACS (sacsin molecular chaperone)
- RB1CC1 (RB1 inducible coiled-coil 1)
- DIAPH3 (diaphanous related formin 3)
- ATXN1L (ataxin 1 like)
- PTBP3 (polypyrimidine tract binding protein 3)
- MATR3 (matrin 3)
- SF3B1 (splicing factor 3b subunit 1)
- H1-4 (H1.4 linker histone, cluster member)

Set: CAMSAP2
calmodulin regulated spectrin-associated protein family, member 2.  (NCBI Entrez Gene Database, 23271)
Link: http://www.ncbi.nlm.nih.gov/gene/23271
